Transcription factor: CARF (calcium responsive transcription factor)
Species: Homo sapiens
Database: ChEA3 tissue library, innate immunity
Content: genes co-expressed with the factor in samples of this tissue

Co-expressed genes (300):
RP11-446E24.4, ZNF81, RPL7P21, RFPL2, PCDHGB1, OR7E21P, ADAM18, GNAT3, PTP4A1P3, TRBVA, RP11-347H15.3, RP11-655M14.14, AC091813.2, BUB1P1, GS1-388B5.6, MYCLP2, RP11-98L12.2, PRY, PRY2, TUBB8P1, RP11-627D16.2, RP4-758J24.4, NT5C1B, ASIC5, RP11-321E2.2,
PHB1P15, RFPL4AP6, AC000041.10, DYNLL1P4, TRBJ2-6, AL008723.1, IGHJ3P, RIMKLBP1, PMS2P11, IGHV2-70, RP11-730B22.1, ATP5MC1P3, RP11-241F15.3, CES1P2, IGKV2-29, RP11-1036F1.1, NPB, RP11-432M8.2, OR4F13P, AC004980.8, RP11-432M8.5, RP11-577H5.1, SPDYE18, AP003068.18, BANF1P3,
IDSP1, PHB1P6, TUBA4B, ELMOD2, DUX4L17, RP11-52I18.1, SLC22A14, H2BC19P, ADAM5, WNT16, PALM2AKAP2, LCN8, RPL21P120, WDCP, ZNF548, RP11-277P12.6, LRRC18, IGKV2D-29, FAM182B, TRIM17, UBA3, CNTNAP5, RPL7AP13, RP11-324E6.4, RP11-413N13.1,
RP11-359P18.8, CT47A10, CT47A2, CT47A3, CT47A4, CT47A5, CT47A8, CT47A9, DEFB112, RP11-359P18.2, RP5-1021I20.7, MTND4LP19, RP11-25D10.1, RP11-598F17.2, RP11-432M8.10, AC063956.1, AC063956.2, RP11-568A7.1, RP11-744J10.2, AC009161.1, RP11-66B24.3, IGHVIII-67-2, DEFB117, YME1L1P1, DEFB133,
DLGAP5P1, RP11-37O16.8, USP9YP1, RP11-737G21.1, OR6C73P, OR5BM1P, TOMM22P6, AC009969.1, RP4-668E10.2, PHKG1P4, RP1-225L15.1, RP11-121C1.1, RP11-591L14.2, RP4-655L22.5, RP11-179G8.1, CTD-2008P7.7, AC000111.5, RP11-417P24.1, RP11-776K3.1, RP11-703P11.1, RBM22P7, RP11-225B17.1, RP11-617O8.1, RP11-292K15.1, KRTAP19-6,
RP11-82O2.2, RP13-34L8.7, RP11-359P18.5, RP11-218D6.3, AC005042.3, RP11-480D4.5, COX6CP5, DEFB106A, CTD-2151A2.2, RP11-432M8.21, RP11-736N17.9, AC004386.3, RP11-31A23.1, RP11-421H10.2, RP11-541G7.4, RPS27P18, SS18L2P2, IGLL4P, AC009491.1, AL133475.1, CYP2C60P, IGLV3-26, RP11-369J21.11, RP11-716D19.1, MTCO1P52,
RP11-42L13.2, RP11-467L19.6, CTD-2151A2.3, RP11-363G10.3, RP11-313I2.13, RPL12P3, OR2AS2P, RP1-197O17.3, RP11-944L7.6, RP13-177J6.4, LL22NC03-23C6.15, MTND4LP16, RP11-666A1.7, RP11-993B23.1, IGKV1-22, RP11-490D19.11, TRAPPC2P7, RP11-163I18.2, PRAMEF11, AC063976.2, RP1-140K8.3, RP13-60P5.2, CLUHP2, TP53TG3HP, AL137164.1,
CTC-457E21.7, RP11-192I24.1, RP11-443C10.3, RP11-90P16.2, RP4-730D4.1, RP6-29D12.2, ZYXP1, ABC12-47043100G14.2, AC005042.1, AC005176.1, AC006499.9, AC007322.5, AC008622.1, AC008641.1, AC009121.1, AC009947.5, AC010086.5, AC010141.8, AC010518.2, AC011380.1, AC012363.1, AC015818.6, AC016734.1, AC017019.1, AC018902.1,
AC022210.1, AC026449.1, AC055866.1, AC069499.1, AC073130.2, AC087499.8, AC091304.1, AC098784.1, AC104581.1, AC105009.1, AC126407.1, AC137675.1, AL049872.1, AL135842.1, AL138751.1, AL158839.1, AL356135.1, AP001506.1, AP001888.1, BPY2DP, BRK1P2, BTG4P1, CDY11P, CDY19P, CDY8P,
CH17-184J24.2, CH17-184J24.3, CH17-184J24.4, CH17-184J24.5, CH17-220P3.1, CH17-220P3.2, CH17-220P3.3, COX6B1P7, CR759815.1, CR847794.1, CT476828.1, CT476828.10, CT476828.12, CT476828.13, CT476828.14, CT476828.15, CT476828.16, CT476828.17, CT476828.18, CT476828.19, CT476828.2, CT476828.23, CT476828.24, CT476828.25, CT476828.3,
CT476828.4, CT476828.6, CT476828.7, CT476828.8, CT476828.9, CTD-2026D23.1, CTD-2031P19.4, CYP3A137P, CYP4A43P, DUX4L1, DUX4L2, DUX4L3, DUX4L5, DUX4L6, FAM197Y1P, FCF1P9, GPM6BP1, GPM6BP2, GPM6BP3, GU182339.6, GU182343.5, GU182353.5, GU182354.3, GU182354.5, GU182355.5,
GU182358.3, HSFY6P, HSFY7P, HSFY8P, IGHD1-1, IGHD1-14, IGHD1-20, IGHD1-26, IGHD1-7, IGHD1OR15-1A, IGHD1OR15-1B, IGHD2-21, IGHD3OR15-3A, IGHD3OR15-3B, IGHD4-11, IGHD4-17, IGHD4-23, IGHD4-4, IGHD4OR15-4A, IGHD4OR15-4B, IGHD5-12, IGHD5-18, IGHD5-24, IGHD5-5, IGHD5OR15-5A
